GO term: osteoblast development
Species: Danio rerio
Database: Gene Ontology annotations
Description: The process whose specific outcome is the progression of an osteoblast over time, from its formation to the mature structure. Osteoblast development does not include the steps involved in committing a cranial neural crest cell or an osteoprogenitor cell to an osteoblast fate. An osteoblast is a cell that gives rise to bone.
Identifier: GO:0002076
Parent terms: is a cell development; part of osteoblast differentiation
Aspect: biological process
Evidence codes: IBA biological aspect of ancestor

Genes annotated directly (1):
- pth4 (parathyroid hormone 4): involved in, IBA
